Organism: Homo sapiens
Source: ChEA3 tissue library, endocrine glands
Content: genes co-expressed with the factor in samples of this tissue

Co-expressed genes (300):
GATA3, PVALB, VMO1, GREM2, FOXL2, KIF13B, MSX2, IPMK, PTN, MAFB, PLAT, CASR, PCDHAC2, CRACD, CADM4, EPHA7, PCDHAC1, CHRNA4, RNF217, ADAM23, TINF2, SIX1, TM4SF5, SGK1, KANSL1L,
PTPN23, LGI2, SLC7A8, FBLN1, DIRAS1, CXCL16, SMKR1, PRLR, CISD1, RAPGEF5, SYCP2L, NCKIPSD, RAB11FIP5, DSC2, DCAF12L2, RALB, BSPRY, DSG2, OSGIN2, PLCL1, RTN1, MYO5A, HMGXB3, MCC, GCM2,
CD109, PPM1H, ZNF664, FGF19, SEPTIN5, RAB6D, HSPB8, NLRP5, FMN2, SOCS2, EFNB3, EZR, SCAMP5, DENND1C, ENPEP, SYK, SV2A, LYNX1, TDRKH, RP11-1223D19.5, YPEL2, FAM25C, CCDC86, AC006994.3, PACS1,
FILIP1L, EMX1, ALOX12B, HCG4P3, TNFSF10, ETS2, EPN3, RAB6C, ESRRG, PLP1, RAB19, SLC36A1, GCNT1, KL, PRKCG, DNAH11, TPSP2, EPB41L3, ROR1, LRP10, LRRC61, ACSL3, FAM107B, KLF17P2, GLTPD2,
EPOP, NDRG1, ARF3, MORN5, RLN1, B4GALNT4, EPGN, CLIC6, SLC17A5, GPR162, STK38L, DOP1B, SLC7A7, RTKN, GPR160, ADGRG2, ANKRD34B, SLC4A2, PLA1A, ESPN, GIGYF2, S100A11, SPTB, BX842568.1, EMILIN2,
CFAP95, MAGEE1, CHGA, HCAR1, ACTN4, ATP7B, RCAN1, PCDHA13, SPATA17, DMRT2, RAB15, ANXA7, KLHDC7B, DMRT3, PIK3C2G, ARHGEF37, H1-0, COL26A1, MT-ATP8, LRRFIP1, MYO6, COBL, TMEM61, MYO1D, C10orf71,
DCTN1, NUCB2, ENTREP2, PLA2G4A, GAD1, ZMYND15, PGCKA1, PRR18, ACVR1B, TJP2, IL4R, ELOVL2, CRIM1, SYNGR3, ABLIM3, TBC1D1, CGN, DMTN, TNFRSF18, KCNJ13, MAP7, CD59, ATP5PBP5, SLC9A2, MICOS10-NBL1,
ITGAV, SPOCK3, SREBF2, SLC9D1, ZBTB45P2, OTUD1, B4GALNT3, RAB17, SELENOI, FLRT3, NEXMIF, NLGN4X, EEIG1, FRMPD4, DAXX, PDLIM1, SCRN1, PLA2G3, ARHGAP44, FAM171A1, N4BP3, YPEL5, NUCB1, PGM5P4, MGAT4A,
CLIP1, ZBED10P, IL17RD, LOC102723475, TMEM127, ID2, RP11-407N17.3, BX842568.2, HSFX1, CNNM3, PTMS, CHDH, RHOV, MICALL1, AC004381.6, EIF2AK1, NXPE2, PCDHGB2, PHC1P1, CFB, RP1-128M12.3, PDE4A, SGPP2, KIF3B, CA11,
PGLYRP3, GUCY1B1, KIF5B, ITGA2, CLEC2L, TNFRSF21, RAP1GAP2, FUCA2, TRIM47, ROR2, ABCG4, SEPTIN3, SIGLEC5, RNF213, ARL6, PPP1R26, GMIP, KCNJ16, RP11-1134I14.4, PLCB1, STXBP5, BCL2L2, ACTR1B, TMEM185B, ALDH3B2,
TSSK5P, FBXO2, ANO6, LACC1, TNIP1, EPSTI1, KCND2, TTC22, PRDM4, GOLGA8T, ATP6AP2, PRSS22, OSTF1, FAM131B, GAREM2, IRX3, PGM1, AC013461.1, CD4, EFCAB14, PPP1R3B, FAM110A, INPP1, HMGA1P8, TEAD2,
VDR, UPK3A, PDGFB, RP11-651K21.1, WWP1, DENR, SOWAHB, TNK1, PPY, ACO2, SYT12, VASH2, CRB3, STEAP3, PTGES, CYB561, SERINC2, AFAP1, REXO2, PYGO1, PALLD, CBX6, GBP2, XXBAC-BPG116M5.17, TOM1L1

Transcription factor: PAX1 (paired box 1)
